Organism: Homo sapiens
Source: CellMarker 2.0
Tissue: Undefined
Condition: normal

Marker genes (1):
- CD45RA: review (PMID 33782027)

Cell type: Effector Memory RA Cell(Temra), Undefined
Papers: Memory T-Cell Heterogeneity and Terminology. Cold Spring Harbor perspectives in biology 2021 (PMID 33782027)
